# Notch

Organism: Rattus norvegicus
Source: Institute of Bioinformatics, Enrichment Map gene sets
Note: members projected from human orthologs

Genes (53):
Aph1b, App, Ccn3, Cirsr, Cul1, Dll1, Dll3, Dll4, Fhl1, Furin, Gsk3b, Hdac1, Hdac2, Hes1, Hes6, Hivep3, Itch, Jag1, Jag2, Jak2, Lef1, Lfng, Maml1, Maml2, Maml3,
Mapk1, Mapk3, Mfng, Ncor2, Ncstn, Nfkb1, Notch1, Notch2, Notch3, Notch4, Numb, Pofut1, Psen1, Psen2, Psenen, Rbx1, Rela, Ring1, Skp1, Skp2, Smad1, Smad3, Smad4, Snw1, Stat3,
Tcf3, Tle1, Yy1
